Set: Whole Blood Male 50-59
Species: Homo sapiens
Database: Enrichr library GTEx Tissues V8 2023
Set type: genes expressed above or below average in a tissue or tissue sample
Resource: https://gtexportal.org/home/

Up-regulated or higher (100):
ACAP1, ADAM8, ADGRE3, ADGRG3, ADIPOR1, AOAH, APBB1IP, APOBR, ARHGAP45, ARHGAP9, ARRB2, BIN2, C5AR1, CD300A, CD300C, CD300LB, CEACAM3, CFP, COTL1, CSF3R, CST7, CTSS, CXCR1, CYBA, CYTH4,
CYTIP, DHX34, DOK2, FCN1, FERMT3, FFAR2, FGD3, FGR, FKBP8, FMNL1, FPR1, GATA1, GMIP, GPSM3, GRK6, GYPC, HBA1, HBA2, HBB, HBD, HBM, HCK, ICAM3, IL2RG, ITGAM,
ITGAX, ITGB2, LAPTM5, LCP1, LCP2, LILRA1, LILRA2, LILRB2, LILRB3, LIMD2, LRRC25, LSP1, MEFV, MPP1, MYO1F, NCF2, NCF4, NFE2, PADI4, PHOSPHO1, PIK3R5, PILRA, PLBD1, PRAM1, PSTPIP1,
R3HDM4, RAC2, RASGRP4, RELT, RHOG, RIN3, SELL, SELPLG, SH3BGRL3, SHKBP1, SIRPB1, SLC25A37, SLC25A39, SPI1, TAGAP, TBC1D10C, THEMIS2, TNFRSF1B, TREM1, TYROBP, VAV1, VSIR, WAS, XPO6, ZDHHC18
